CDK16 (cyclin dependent kinase 16)
Homo sapiens, KEA3, Cheng.PPI library

Content: binding partners compiled by Cheng and colleagues

Interacting proteins (10):
- BAG6 (BAG cochaperone 6)
- CDK5 (cyclin dependent kinase 5)
- CDK5R1 (cyclin dependent kinase 5 regulatory subunit 1)
- PRKACA (protein kinase cAMP-activated catalytic subunit alpha)
- SEC23A (SEC23 homolog A, COPII component)
- SEC24D (SEC24 homolog D, COPII component)
- YWHAE (tyrosine 3-monooxygenase/tryptophan 5-monooxygenase activation protein epsilon)
- YWHAG (tyrosine 3-monooxygenase/tryptophan 5-monooxygenase activation protein gamma)
- YWHAH (tyrosine 3-monooxygenase/tryptophan 5-monooxygenase activation protein eta)
- YWHAZ (tyrosine 3-monooxygenase/tryptophan 5-monooxygenase activation protein zeta)
